Organism: Danio rerio
Source: Gene Ontology annotations
Aspect: cellular component
Further genes annotated only to more specific terms: 1724
Evidence codes: ISS sequence or structural similarity

Genes annotated directly: located in, ISS (4):
rnf152, trabd2a, trabd2b, zgc:91968

GO term: organelle membrane
A membrane that is one of the two lipid bilayers of an organelle envelope or the outermost membrane of single membrane bound organelle.
Identifier: GO:0031090
Parent terms: is a membrane; part of membrane-bounded organelle
Child terms with annotated genes: endoplasmic reticulum membrane (579); vesicle membrane (448); organelle inner membrane (223); extrinsic component of organelle membrane (6); nuclear membrane (80); mitochondrial membrane (345); Golgi cisterna membrane (52); trans-Golgi network membrane (20); photoreceptor disc membrane (1); bounding membrane of organelle (946); perinuclear endoplasmic reticulum membrane (1)
